microRNA set: RPL18A
Species: Homo sapiens
Database: miEAA, NPInter mature

microRNAs (8):
- hsa-miR-652-3p
- hsa-miR-186-3p
- hsa-miR-149-3p
- hsa-miR-181b-3p
- hsa-miR-106b-3p
- hsa-miR-744-3p
- hsa-miR-301a-3p
- hsa-miR-503-3p
